PMC7572916-mmc5.xlsx-1000_Genomes-RGS_PITX2
Homo sapiens, Harmonizome dataset Rummagene Transcription Factor Associations 2026

Study: PMC7572916
Set type: transcription factor
Association: gene-transcription factor associations from automated text-mining of biomedical literature
Measurement: association by text-mining

Genes (20):
- RGS1 (regulator of G protein signaling 1)
- RGS10 (regulator of G protein signaling 10)
- RGS11 (regulator of G protein signaling 11)
- RGS12 (regulator of G protein signaling 12)
- RGS13 (regulator of G protein signaling 13)
- RGS14 (regulator of G protein signaling 14)
- RGS16 (regulator of G protein signaling 16)
- RGS17 (regulator of G protein signaling 17)
- RGS18 (regulator of G protein signaling 18)
- RGS19 (regulator of G protein signaling 19)
- RGS2 (regulator of G protein signaling 2)
- RGS20 (regulator of G protein signaling 20)
- RGS21 (regulator of G protein signaling 21)
- RGS3 (regulator of G protein signaling 3)
- RGS4 (regulator of G protein signaling 4)
- RGS5 (regulator of G protein signaling 5)
- RGS6 (regulator of G protein signaling 6)
- RGS7 (regulator of G protein signaling 7)
- RGS8 (regulator of G protein signaling 8)
- RGS9 (regulator of G protein signaling 9)
